COX6B1P1
Homo sapiens, miEAA, NPInter mature

microRNAs (3):
hsa-miR-196b-3p, hsa-miR-370-3p, hsa-miR-7-2-3p
